Organism: Xenopus laevis
Source: Gene Ontology annotations
Aspect: molecular function
Evidence codes: IEA electronic annotation

Genes annotated directly (1):
- micu1.S: enables, IEA

GO term: calcium ion sensor activity
Binding to and responding, e.g. by conformational change, to changes in the cellular level of calcium ions (Ca2+).
Identifier: GO:0061891
Parent terms: is a metal ion sensor activity
